PMC10671144__F7
Homo sapiens, Harmonizome dataset PFOCR Pathway Figure Associations 2024

Network analysis of oxaliplatin revealed that oxaliplatin as a master regulator was predicted to be inhibited and the SPINK1 pancreatic cancer pathway was inactivated in ischemic cardiomyopathy (Pathway Figure Optical Character Recognition, )

Study: PMC10671144
Link: https://pfocr.wikipathways.org/figures/PMC10671144__F7.html
Set type: pathway
Association: protein-pathway associations extracted from figures in published literature
Measurement: association by literature curation

Genes (12):
- CLPS (colipase)
- CP (ceruloplasmin)
- F2RL1 (F2R like trypsin receptor 1)
- PRSS1 (serine protease 1)
- PRSS2 (serine protease 2)
- RGS11 (regulator of G protein signaling 11)
- SPINK1 (serine peptidase inhibitor Kazal type 1)
- SQSTM1 (sequestosome 1)
- TGFB1 (transforming growth factor beta 1)
- TGFBR1 (transforming growth factor beta receptor 1)
- TGFBR2 (transforming growth factor beta receptor 2)
- TMPRSS15 (transmembrane serine protease 15)
